TRPC6 (Homo sapiens): relations recorded in MSigDB transcription factor motif sets

TRPC6 has its expression controlled by ETS2; HSF1.